GO term: plasma membrane proton-transporting V-type ATPase complex
Species: Bos taurus
Database: Gene Ontology annotations
Description: A proton-transporting two-sector ATPase complex found in the plasma membrane.
Identifier: GO:0033181
Synonyms: plasma membrane hydrogen ion-transporting ATPase
Parent terms: is a proton-transporting V-type ATPase complex; is a plasma membrane protein complex
Aspect: cellular component
Evidence codes: IBA biological aspect of ancestor

Genes annotated directly (2):
- ATP6V0D1 (ATPase H+ transporting V0 subunit d1): part of, IBA
- ATP6V0D2 (ATPase H+ transporting V0 subunit d2): part of, IBA
